Compounds and their targets, Probes & Drugs
Organism: Homo sapiens

ZOSUQUIDAR: ABCB1 (inhibitor; biochemical pActivity 7.23)
ZOSUQUIDAR: ABCB1 (inhibitor; biochemical pActivity 7.23; cellular pActivity 7.12; drug target); ABCB4 (modulator)
ONT-093: ABCB1 (inhibitor; biochemical pActivity 7.5)
WS-898: ABCB1 (inhibitor; biochemical pActivity 8.3)
REVERSIN 121: ABCB1 (inhibitor; cellular pActivity 5.85)
NAPROXOL: ABCB11 (biochemical pActivity 4.01)
PD070151: ABCB11 (biochemical pActivity 4.3); CCR2 (cellular pActivity 7.54)
SUCCIMER: ABCB11 (biochemical pActivity 4.3); REP (biochemical pActivity 5.76); F2 (biochemical pActivity 5.58)
SPIRAPRIL: ABCB11 (biochemical pActivity 4.33); ACE (inhibitor; biochemical pActivity 7.17; drug target)
ARC 68475AA: ABCB11 (biochemical pActivity 4.45)
quinapril: ABCB11 (biochemical pActivity 4.4; cellular pActivity 4.03); ACE (inhibitor; biochemical pActivity 8.08; drug target)
PROXICROMIL: ABCB11 (biochemical pActivity 4.52)
NOSCAPINE: ABCB11 (biochemical pActivity 4.62); AMPC (biochemical pActivity 6.2)
PD070155: ABCB11 (biochemical pActivity 4.72); PYGL (biochemical pActivity 7.36)
AZD-7140: ABCB11 (biochemical pActivity 4.73)
LONAPALENE: ABCB11 (biochemical pActivity 4.84); ALOX5 (cellular pActivity 6.16)
etomoxir: ABCB11 (biochemical pActivity 4.93); CPT1B (modulator)
MOMETASONE: ABCB11 (biochemical pActivity 5.03); NR3C1 (agonist); PGR (agonist)
Valinomycin: ABCB11 (biochemical pActivity 5.8; cellular pActivity 5.48); ABCB1 (cellular pActivity 5.5)
TRAVOPROST: ABCB11 (cellular pActivity 4.36); ABCC4 (cellular pActivity 4.13); PTGFR (agonist; drug target)
Midecamycin: ABCB11 (cellular pActivity 4.84)
XR-9544: ABCB1B (cellular pActivity 7.3); ABCG2 (cellular pActivity 5.3); ABCB1 (biochemical pActivity 7.06; cellular pActivity 6.7)
HM-30181: ABCB4 (inhibitor); ABCB1 (inhibitor; biochemical pActivity 7.28; cellular pActivity 7.92; drug target)
LANIQUIDAR: ABCB4 (modulator)
DOFEQUIDAR: ABCB4 (modulator); ABCB5 (inhibitor); ABCB1 (inhibitor)
MC70: ABCC1 (biochemical pActivity 5.03; cellular pActivity 5.03); ABCB1 (cellular pActivity 5.6); ABCG2 (cellular pActivity 4.14)
ESTRADIOL GLUCURONIDE SULFATE: ABCC1 (cellular pActivity 5.77)
SLCG: ABCC1 (cellular pActivity 5.85); ABCC4 (cellular pActivity 5.0)
MX-4509: ABCC1 (cellular pActivity 6.42); SLCO1A1 (cellular pActivity 5.96)
WP814: ABCC1 (inhibitor; biochemical pActivity 7.15)
BQ-518: ABCC2 (biochemical pActivity 4.18)
AZD-5099: ABCC2 (biochemical pActivity 4.23); PARE (biochemical pActivity 7.14)
leuprorelin: ABCC2 (cellular pActivity 4.1); GNRHR (agonist; biochemical pActivity 8.8; cellular pActivity 9.53; drug target)
Daptomycin: ABCC2 (cellular pActivity 4.54)
PAK 104P: ABCC2 (inhibitor; biochemical pActivity 5.43; cellular pActivity 5.43); ABCB1 (cellular pActivity 6.68)
TAURODEOXYCHOLIC ACID: ABCC4 (cellular pActivity 4.22); SLC10A2 (cellular pActivity 4.76); GPBAR1 (cellular pActivity 6.1)
ESTRADIOL DISULFATE: ABCC4 (inhibitor; biochemical pActivity 6.7; cellular pActivity 6.2)
GLICLAZIDE: ABCC8 (binding agent); VEGFA (other)
CLAMIKALANT: ABCC8 (cellular pActivity 5.09); KCNJ11 (cellular pActivity 5.09); ABCC9 (cellular pActivity 5.37)
VU0071063: ABCC8 (cellular pActivity 5.16); KCNJ11 (cellular pActivity 5.16)
